LINC00849
Homo sapiens, miEAA, NPInter mature

microRNAs (7):
hsa-miR-490-3p, hsa-miR-410-3p, hsa-miR-18a-3p, hsa-miR-31-5p, hsa-miR-9-5p, hsa-miR-18b-5p, hsa-miR-340-5p
